Dystonia Musculorum Deformans
Homo sapiens, Enrichr library DisGeNET

Set type: genes associated with a disease
Resource: https://www.disgenet.org

Genes (20):
- ADAR (adenosine deaminase RNA specific)
- ANO3 (anoctamin 3)
- ASS1 (argininosuccinate synthase 1)
- ATM (ATM serine/threonine kinase)
- CACNA1A (calcium voltage-gated channel subunit alpha1 A)
- CIZ1 (CDKN1A interacting zinc finger protein 1)
- DBH (dopamine beta-hydroxylase)
- DYT13 (dystonia 13, torsion)
- DYT21 (dystonia 21, torsion (autosomal dominant))
- GCH1 (GTP cyclohydrolase 1)
- GNAL (G protein subunit alpha L)
- GSN (gelsolin)
- HPCA (hippocalcin)
- PRRT2 (proline rich transmembrane protein 2)
- SGCE (sarcoglycan epsilon)
- SLC2A1 (solute carrier family 2 member 1)
- TAF1 (TATA-box binding protein associated factor 1)
- TBP (TATA-box binding protein)
- THAP1 (THAP domain containing 1)
- TOR1A (torsin family 1 member A)
